# regulation of spindle assembly

Organism: Canis lupus familiaris
Source: Gene Ontology annotations
Aspect: biological process
Evidence codes: IEA electronic annotation

Any process that modulates the rate, frequency or extent of spindle assembly. Spindle assembly is the aggregation, arrangement and bonding together of a set of components to form the spindle, the array of microtubules and associated molecules that serves to move duplicated chromosomes apart.

Genes annotated directly (3):
- A0A8I3N564: involved in, IEA
- RNF4 (ring finger protein 4): involved in, IEA
- SENP6 (SUMO specific peptidase 6): involved in, IEA

Further genes annotated to more specific terms (18):
- CCSAP (centriole, cilia and spindle associated protein)
- CEP97 (centrosomal protein 97)
- CHMP1A (charged multivesicular body protein 1A)
- CHMP2A (charged multivesicular body protein 2A)
- CHMP2B (charged multivesicular body protein 2B)
- CHMP3 (charged multivesicular body protein 3)
- CHMP4A (charged multivesicular body protein 4A)
- CHMP4C (charged multivesicular body protein 4C)
- CHMP7 (charged multivesicular body protein 7)
- DRG1 (developmentally regulated GTP binding protein 1)
- DYNC1H1 (dynein cytoplasmic 1 heavy chain 1)
- HSPA1A (heat shock protein 70)
- MAPK15 (mitogen-activated protein kinase 15)
- NAT9 (N-acetyltransferase 9)
- NUMA1 (nuclear mitotic apparatus protein 1)
- PLK1 (polo like kinase 1)
- SPAG5 (sperm associated antigen 5)
- TPR (translocated promoter region, nuclear basket protein)

Identifier: GO:0090169
Synonyms: regulation of spindle formation
Parent terms: is a regulation of spindle organization; is a regulation of organelle assembly
Regulates: regulates spindle assembly
Child terms with annotated genes: regulation of mitotic spindle assembly (14); positive regulation of spindle assembly (4)
